silencing: increased
Saccharomyces cerevisiae S288C, Saccharomyces Genome Database phenotype annotations

Repression of transcription by altering the structure of chromatin, e.g. by conversion of large regions of DNA into an inaccessible state often called heterochromatin.

Child terms with annotated genes: silencing: increased (nicotinamide) (1)

Genes whose perturbation gives this phenotype (34):
- CHL1 (DNA helicase): null, classical genetics, increased silencing at HMR PMID:16182251
- SMI1 (Smi1p): null, classical genetics, enhanced transcriptional silencing of a URA3 reporter integrated in the NTS1 region of the rDNA locu PMID:33402426; null, classical genetics, enhanced Sir2-mediated silencing of mURA3 reporter integrated inside the NTS1 region of the rDNA loc PMID:33837734
- HDA1 (histone deacetylase HDA1): null, classical genetics, telomere position effect (TPE) increased PMID:8962081; null, classical genetics, telomere position effect (TPE) increased PMID:11287668
- SAP30 (Sap30p): null, classical genetics, increased rDNA silencing PMID:11306585
- SDS3 (Sds3p): null, classical genetics, increased silencing at telomeres, rRNA locus, and HMR PMID:16286008
- DLS1 (Dls1p): null, classical genetics, silencing at telomeres PMID:14673157
- HDA2 (Hda2p): null, classical genetics, increased telomere position effect PMID:11287668
- RPD3 (histone deacetylase RPD3): null, classical genetics, increased rDNA silencing PMID:11306585; null, classical genetics, increased telomeric silencing PMID:11306585; null, classical genetics, increased silencing at telomeres, rRNA locus, and HMR PMID:16286008
- YTA7 (chromatin segregase YTA7): null, classical genetics, spreading of silencing through the HMR boundary PMID:16079223
- SET2 (histone methyltransferase SET2): null, classical genetics, increased ectopic silencing of a heterochromatin-adjacent reporter PMID:17179083
- SIN3 (transcriptional regulator SIN3): null, classical genetics, increased rDNA silencing PMID:11306585; null, classical genetics, increased telomeric silencing PMID:11306585
- HST1 (histone deacetylase HST1): null, classical genetics, subtle decrease in he mean onset frequency of sectoring due to increased heterochromatic silencing a PMID:27140647
- MMS21 (SUMO ligase MMS21): null, classical genetics, increased telomeric silencing of an integrated URA3 reporter gene PMID:15738391
- AAT1 (aspartate transaminase AAT1): overexpression, classical genetics, silencing at rDNA locus; Sir2p-mediated PMID:18381895
- MDH1 (malate dehydrogenase MDH1): overexpression, classical genetics, silencing at rDNA locus; Sir2p-mediated PMID:18381895
- RIF1 (DNA-binding protein RIF1): null, classical genetics, 5-fold increase in telomeric silencing PMID:10662670
- SUM1 (Sum1p): gain of function, classical genetics PMID:18268008
- RAP1 (DNA-binding transcription factor RAP1): reduction of function, classical genetics, telomeric silencing PMID:18840651
- ZDS1 (Zds1p): null, classical genetics, 1000-fold increase in silencing at the silent mating type cassette (HMR), and 9-fold at the rDNA loc PMID:10662670; overexpression, classical genetics, 5-fold increase in telomeric silencing PMID:10662670; overexpression, classical genetics, increased telomere position effect (telomeric silencing) PMID:10398844
- NAT4 (N-terminal L-serine N(alpha)-acetyltransferase NatD): null, classical genetics, deletion of NAT4 did not affect greatly the expression at HMR, HML and TEL-VII-L but strongly enhanc PMID:24068969
- HDA3 (Hda3p): null, classical genetics, increased telomere position effect PMID:11287668
- NNT1 (S-adenosylmethionine-dependent methyltransferase): overexpression, classical genetics, increased silencing at the rDNA locus PMID:12736687
- PHO23 (Pho23p): null, classical genetics, increased rDNA silencing PMID:11306585; null, classical genetics, increased silencing at HMR PMID:11306585; null, classical genetics, increased telomeric silencing PMID:11306585
- RSC2 (Rsc2p): null, classical genetics, spreading of silencing through the HMR boundary PMID:16079223
- ZDS2 (Zds2p): null, classical genetics, 3-fold increase in silencing at the silent mating type cassette (HMR) PMID:10662670; overexpression, classical genetics, increased telomere position effect (telomeric silencing) PMID:10398844
- TGS1 (RNA methyltransferase): null, classical genetics, telomeric silencing PMID:18840651
- SAS2 (histone acetyltransferase): null, classical genetics, spreading of silencing through the HMR boundary PMID:16079223
- SIR4 (chromatin-silencing protein SIR4): null, classical genetics, subtle increase in silencing at the rDNA locus PMID:9755194
- ASF1 (nucleosome assembly factor ASF1): null, classical genetics, subtle increase in silencing at the rDNA locus PMID:9755194
- BDF1 (chromatin-binding protein BDF1): null, classical genetics, spreading of silencing through the HMR boundary PMID:16079223
- DEP1 (Rpd3L histone deacetylase complex subunit DEP1): null, classical genetics, increased silencing at telomeres, rRNA locus, and HMR PMID:16286008
- GAS1 (1,3-beta-glucanosyltransferase GAS1): null, classical genetics, increased silencing at the rDNA repeat when a URA3 reporter is integrated at the NTS1 region of the  PMID:19541632
- GUT2 (glycerol-3-phosphate dehydrogenase): overexpression, classical genetics, silencing at rDNA locus; Sir2p-mediated PMID:18381895
- FKH2 (forkhead family transcription factor FKH2): null, classical genetics, increased silencing at the silent mating type cassette HMR PMID:10747051

Further genes annotated to more specific terms (1):
- PNC1 (nicotinamidase)
